Organism: Mus musculus
Source: Gene Ontology annotations
Aspect: molecular function
Evidence codes: IBA biological aspect of ancestor; IEA electronic annotation; ISO sequence orthology; ISS sequence or structural similarity

Genes annotated directly (1):
- Slc7a11 (solute carrier family 7 (cationic amino acid transporter, y+ system), member 11): enables, ISS; IBA; IEA; ISO

GO term: cystine:glutamate antiporter activity
Enables the transfer of a solute or solutes from one side of a membrane to the other according to the reaction: cystine(out) + glutamate(in) = cystine(in) + glutamate(out).
Identifier: GO:0015327
Parent terms: is a sulfur amino acid transmembrane transporter activity; is a L-glutamate transmembrane transporter activity; is a antiporter activity; is a modified amino acid transmembrane transporter activity
